Gene list: FGFRL1 modulation of FGFR1 signaling
Species: Homo sapiens
Database: Harmonizome dataset Reactome Pathways 2024
Link: https://reactome.org/PathwayBrowser/#/R-HSA-5658623
Set type: pathway
Association: protein-pathway associations from curated pathways
Measurement: association by literature curation

Genes (13):
- FGF23 (fibroblast growth factor 23)
- SPRED1 (sprouty related EVH1 domain containing 1)
- FGF18 (fibroblast growth factor 18)
- FGF2 (fibroblast growth factor 2)
- FGF4 (fibroblast growth factor 4)
- FGF22 (fibroblast growth factor 22)
- FGF8 (fibroblast growth factor 8)
- FGFRL1 (fibroblast growth factor receptor like 1)
- FGF5 (fibroblast growth factor 5)
- FGF17 (fibroblast growth factor 17)
- FGF10 (fibroblast growth factor 10)
- FGF3 (fibroblast growth factor 3)
- SPRED2 (sprouty related EVH1 domain containing 2)
